# Affected pathways in Duchenne muscular dystrophy

Organism: Homo sapiens
Source: Harmonizome dataset WikiPathways Pathways 2024
Set type: pathway
Association: protein-pathway associations from curated pathways
Measurement: association by literature curation

Genes (74):
- AGTR1 (angiotensin II receptor type 1)
- ATP2A1 (ATPase sarcoplasmic/endoplasmic reticulum Ca2+ transporting 1)
- CACNA1F (calcium voltage-gated channel subunit alpha1 F)
- CACNA1S (calcium voltage-gated channel subunit alpha1 S)
- CACNA2D1 (calcium voltage-gated channel auxiliary subunit alpha2delta 1)
- CACNB1 (calcium voltage-gated channel auxiliary subunit beta 1)
- CACNB2 (calcium voltage-gated channel auxiliary subunit beta 2)
- CACNG1 (calcium voltage-gated channel auxiliary subunit gamma 1)
- CAMK2D (calcium/calmodulin dependent protein kinase II delta)
- CAPN3 (calpain 3)
- CASP9 (caspase 9)
- CASQ1 (calsequestrin 1)
- CCN2 (cellular communication network factor 2)
- CYBB (cytochrome b-245 beta chain)
- DAG1 (dystroglycan 1)
- DMD (dystrophin)
- DTNA (dystrobrevin alpha)
- ELANE (elastase, neutrophil expressed)
- FGA (fibrinogen alpha chain)
- FGB (fibrinogen beta chain)
- FGG (fibrinogen gamma chain)
- FKBP1A (FKBP prolyl isomerase 1A)
- GLI1 (GLI family zinc finger 1)
- GP2 (glycoprotein 2)
- HSPA9 (heat shock protein family A (Hsp70) member 9)
- IL10 (interleukin 10)
- IL1A (interleukin 1 alpha)
- IL6 (interleukin 6)
- ITPR1 (inositol 1,4,5-trisphosphate receptor type 1)
- ITPR2 (inositol 1,4,5-trisphosphate receptor type 2)
- ITPR3 (inositol 1,4,5-trisphosphate receptor type 3)
- MCU (mitochondrial calcium uniporter)
- MCUB (mitochondrial calcium uniporter dominant negative subunit beta)
- MMP2 (matrix metallopeptidase 2)
- MMP9 (matrix metallopeptidase 9)
- MPO (myeloperoxidase)
- NFKB1 (nuclear factor kappa B subunit 1)
- NFKBIA (NFKB inhibitor alpha)
- NOS2 (nitric oxide synthase 2)
- NOX4 (NADPH oxidase 4)
- ORAI1 (ORAI calcium release-activated calcium modulator 1)
- PLA2G2A (phospholipase A2 group IIA)
- PLA2G4A (phospholipase A2 group IVA)
- PLAU (plasminogen activator, urokinase)
- PPIF (peptidylprolyl isomerase F)
- PRG3 (proteoglycan 3, pro eosinophil major basic protein 2)
- PRKAA1 (protein kinase AMP-activated catalytic subunit alpha 1)
- PRKAA2 (protein kinase AMP-activated catalytic subunit alpha 2)
- RYR1 (ryanodine receptor 1)
- SARAF (store-operated calcium entry associated regulatory factor)
- SCX (scleraxis bHLH transcription factor)
- SERPINE1 (serpin family E member 1)
- SGCA (sarcoglycan alpha)
- SIGMAR1 (sigma receptor chaperone 1)
- SLC25A5 (solute carrier family 25 member 5)
- SLN (sarcolipin)
- SMAD2 (SMAD family member 2)
- SMAD3 (SMAD family member 3)
- SMAD4 (SMAD family member 4)
- SNTB1 (syntrophin beta 1)
- SPP1 (secreted phosphoprotein 1)
- SSPN (sarcospan)
- STIM1 (stromal interaction molecule 1)
- TGFB1 (transforming growth factor beta 1)
- TGFBR1 (transforming growth factor beta receptor 1)
- TGFBR2 (transforming growth factor beta receptor 2)
- TNF (tumor necrosis factor)
- TNNI1 (troponin I1, slow skeletal type)
- TOMM20 (translocase of outer mitochondrial membrane 20)
- TRDN (triadin)
- TRPC1 (transient receptor potential cation channel subfamily C member 1)
- TRPC3 (transient receptor potential cation channel subfamily C member 3)
- TRPC6 (transient receptor potential cation channel subfamily C member 6)
- VDAC1 (voltage dependent anion channel 1)

Link: https://www.wikipathways.org/pathways/WP5356.html
